regulation of integrin activation
Bos taurus, Gene Ontology annotations

Any process that modulates the frequency, rate, or extent of integrin activation.

Identifier: GO:0033623
Synonyms: regulation of integrin complex activation
Parent terms: is a regulation of protein-containing complex assembly
Regulates: regulates integrin activation
Child terms with annotated genes: negative regulation of integrin activation (1); positive regulation of integrin activation (6)
Aspect: biological process
Evidence codes: IEA electronic annotation; ISS sequence or structural similarity

Genes annotated directly (3):
- FARP2 (FERM, ARH/RhoGEF and pleckstrin domain protein 2): involved in, IEA
- FBLIM1 (filamin binding LIM protein 1): involved in, IEA; ISS
- SELP (selectin P): involved in, IEA

Further genes annotated to more specific terms (7):
FERMT1, PIEZO1, PLEK, PTGER4, RAP1B, RASIP1, SKAP1
